Organism: Bos taurus
Source: Gene Ontology annotations
Aspect: molecular function
Evidence codes: IBA biological aspect of ancestor; IEA electronic annotation; ISS sequence or structural similarity

Genes annotated directly (3):
- COLGALT1: enables, IEA; ISS; IBA
- PLOD3 (procollagen-lysine,2-oxoglutarate 5-dioxygenase 3): enables, IEA
- COLGALT2: enables, IBA

Shown not to apply (1):
- CERCAM (cerebral endothelial cell adhesion molecule): enables, IBA

GO term: procollagen galactosyltransferase activity
Catalysis of the reaction: UDP-galactose + procollagen 5-hydroxy-L-lysine = UDP + procollagen 5-(D-galactosyloxy)-L-lysine.
Identifier: GO:0050211
Parent terms: is a UDP-galactosyltransferase activity; is a catalytic activity, acting on a protein
